ZNF680 (zinc finger protein 680)
Homo sapiens, ChEA3, Enrichr query co-occurrence library

Content: the 300 genes that most often appear with the factor in gene lists submitted for enrichment analysis

Co-occurring genes (298):
NCOA3, ZNF107, ZNF138, ZNF91, ZNF254, EGR1, ZNF493, ZNF92, ZNF273, ZNF675, ZNF100, LRIG1, BHLHE40, ZNF708, ADD3, ZNF431, ZNF85, PCMTD1, LCOR, ZNF253, AURKB, CHEK2, ZNF43, DDR2, ZNF117,
GNPDA1, ZNF430, PMAIP1, ZNF678, PXDN, PIGU, ZNF260, CTDSP2, ARHGAP42, ZNF738, CREBRF, HOOK1, DEK, ZNF83, COLEC11, ZNF681, MLF2, PCDHB16, PDPK1, CDC7, KRCC1, CENPQ, KIF11, PRKACB, ANLN,
ZNF626, ZNF429, LIFR, SERPINB8, TXNIP, CISD2, ZNF302, ZNF721, HOOK2, EFNA2, CENPE, OXR1, ZNF195, POLR1B, DEPDC1B, KLHL24, ASPM, G2E3, BMPR2, ASPH, ID2, ARRDC3, NRIP1, FZD9, TOP2A,
HNRNPU, PIK3R1, ZNF682, SLC39A10, ZNF292, PSIP1, TMEM106B, FAM111B, ITM2C, CDK6, HOOK3, TCF7L2, ANKRD12, ZBTB44, STK38L, NR1D2, RRM2B, MSH2, ATOSA, PHIP, HMMR, KIF20B, AURKA, HLTF, SACS,
ARHGAP12, PBX1, FAM135A, DTL, EEA1, ZNF93, ZBTB41, NUSAP1, FAT1, RHOBTB3, DLGAP5, SMIM29, ZNF267, SGO2, HHAT, DDX60, DDIT4, CD2AP, CEMIP2, ZNF644, FANCA, NFIA, PNISR, ZNF33B, FNBP1L,
ZNF420, ZNF714, TP53INP1, ZNF506, CCDC91, ZNF737, BUB1B, SMC4, INSIG1, HMGB1, LUC7L3, MBNL2, ATAD2, ZNF566, SAMD9, DDAH1, CDK1, MRPL36, KPNA5, MBNL1, PHF3, PGM2L1, SP4, TMT1A, CCN2,
GCA, PRNP, ID1, CNTN1, DPYSL2, BRCA1, ERBIN, BRWD1, CASP8AP2, CCNG2, RAD51AP1, CENPK, ZBTB20, PLPPR3, CHD6, ARHGAP5, HELLS, BAZ2B, MPHOSPH9, ZNF33A, ZNF700, DEPDC1, HMGB2, UTRN, JMY,
BBX, NDC80, HMGCS1, ZNF519, RGS2, VSIG2, ABCB1, NEK7, CCNE2, ALMS1, POLR1G, E2F8, ATAD5, SKA3, ZNF518A, SGK3, CDCA7, ITGB3BP, DMTF1, POPDC1, TET1, SPDL1, MBTD1, SNX13, CENPF,
ECT2, MTF2, PKN1, TMPO, IL6ST, CCDC66, PTBP2, GLCCI1, MBD1, CHD9, SESN3, DST, NUF2, QSER1, INSL6, GINS1, RORA, TTK, MRPS7, VRK1, CELSR1, MORC3, ZNF615, SEMA3C, TGFBR3,
N4BP2L2, MAD2L1, MGST1, PRIM1, PIBF1, ZNF280D, FOXN2, ENAH, ZMAT3, SMC2, CLDN12, HNRNPA2B1, CENPU, BIRC3, XRN1, BCLAF1, ETAA1, CCNG1, RRM2, CCNB1, LMNB1, MIS18BP1, ZKSCAN1, KIF14, CCNA2,
ABCA1, KMT2C, TIA1, MSMO1, VCAN, ZNF608, USP1, ETNK1, NEIL3, ARID5B, TOB1, PBK, ZNF160, ZNF148, DENND1B, ZZZ3, LRP8, JUN, BCL11A, MAP3K1, THBS1, DCUN1D4, UGP2, YPEL2, AHR,
FAM13B, ZNF480, ZNF14, ZNF736, ZNF141, RB1CC1, SLC7A11, NFAT5, CEP70, HIF1A, CKS2, FEM1C, NFIB, EFNB2, VPS13C, FCHO2, OBI1, BUB1, NAPEPLD, RBAK, CADPS2, ADM, KTN1
